# spinocerebellar ataxia 26

Organism: Rattus norvegicus
Source: Alliance of Genome Resources disease annotations
Evidence codes: IEA electronic annotation

An autosomal dominant cerebellar ataxia that is characterized by slowly progressive ataxia and oculomotor abnormalities, has material basis in mutation in the EEF2 gene.

Associated genes (1):
- Eef2 (eukaryotic translation elongation factor 2): implicated via orthology, IEA based on EEF2 (Hsa), EFT2 (Sce)

Identifier: DOID:0050975
Synonyms: SCA26; spinocerebellar ataxia type 26
Parent terms: is a autosomal dominant cerebellar ataxia
